Organism: Homo sapiens
Source: miEAA, miRWalk GO mature

microRNAs (36):
hsa-let-7e, hsa-let-7e-5p, hsa-miR-1-3p, hsa-miR-10b-5p, hsa-miR-122-5p, hsa-miR-124-3p, hsa-miR-125b-5p, hsa-miR-129-5p, hsa-miR-132-3p, hsa-miR-133a-3p, hsa-miR-143-3p, hsa-miR-144-3p, hsa-miR-145-5p, hsa-miR-17-5p, hsa-miR-181a-5p, hsa-miR-192-5p, hsa-miR-20a-5p, hsa-miR-20b-5p, hsa-miR-215-5p, hsa-miR-218-5p, hsa-miR-23b-3p, hsa-miR-24-3p, hsa-miR-26b-5p, hsa-miR-27b-3p, hsa-miR-29b-3p,
hsa-miR-29c-3p, hsa-miR-30a-5p, hsa-miR-30c-5p, hsa-miR-30e-5p, hsa-miR-326, hsa-miR-34a-5p, hsa-miR-34b-3p, hsa-miR-34c-5p, hsa-miR-375-3p, hsa-miR-449a, hsa-miR-940

microRNA set: GO0010812 negative regulation of cell substrate adhesion
